peptidyl-prolyl cis-trans isomerase activity
Candida parapsilosis CDC317, Gene Ontology annotations

Catalysis of the reaction: peptidyl-proline (omega=180) = peptidyl-proline (omega=0).

Identifier: GO:0003755
Synonyms: cis-trans proline isomerase activity
Parent terms: is a cis-trans isomerase activity; is a catalytic activity, acting on a protein
Aspect: molecular function
Evidence codes: IEA electronic annotation

Genes annotated directly (3):
- CPAR2_503500 (uncharacterized protein): enables, IEA
- CYP5 (peptidylprolyl isomerase family protein): enables, IEA
- CPAR2_407620 (putative peptidylprolyl isomerase): enables, IEA
